glutamyl-tRNA(Gln) amidotransferase complex
Aspergillus nidulans FGSC A4, Gene Ontology annotations

A protein complex that possesses glutamyl-tRNA(Gln) amidotransferase activity, and therefore creates Gln-tRNA by amidating Glu-tRNA; usually composed of 3 subunits: A, B, and C. Note that the C subunit may not be required in all organisms.

Identifier: GO:0030956
Parent terms: is a intracellular protein-containing complex; is a catalytic complex
Aspect: cellular component
Evidence codes: IBA biological aspect of ancestor; IEA electronic annotation

Genes annotated directly (3):
- ANIA_08653 (glutamyl-tRNA(Gln) amidotransferase, subunit A): part of, IBA
- nempA: part of, IBA; IEA
- AN9400: part of, IBA; IEA
